# PMC3857153 F8

Organism: Homo sapiens
Source: Enrichr library PFOCR Pathways 2023
Set type: genes read from a pathway figure of a published paper
Resource: https://pfocr.wikipathways.org/

Genes (9):
PCSK9, SOCS2, TNF, TNFAIP3, BRAF, BIRC3, IGF1, CITED2, TRAF2

Study: PMC3857153
